glutamate-gated calcium ion channel activity (GO:0022849)
Mus musculus, miEAA, GO Annotations indirect mature

microRNAs (14):
mmu-miR-204-5p, mmu-miR-34b-5p, mmu-miR-362-3p, mmu-miR-760-5p, mmu-miR-301b-3p, mmu-miR-329-3p, mmu-miR-24-3p, mmu-miR-466i-3p, mmu-miR-15a-5p, mmu-miR-339-5p, mmu-miR-223-3p, mmu-miR-9-5p, mmu-miR-216b-5p, mmu-miR-216a-5p
